NEUROG2 (neurogenin 2)
Homo sapiens, ChEA3, Enrichr query co-occurrence library

Content: the 300 genes that most often appear with the factor in gene lists submitted for enrichment analysis

Co-occurring genes (294):
INSM1, PAX6, ASCL1, POU3F2, BHLHE22, LHX2, CXCR4, NEUROD1, PAX3, NR4A2, PITX2, NR2F2, EBF3, EOMES, BHLHE40, GBX2, SOX2, PTP4A3, SOX1, BCL11A, FOS, ONECUT2, EN2, CACNA1A, NR2F1,
FEZF2, ID4, POU3F3, DLX2, EN1, PCDH8, EGR2, MAFB, SOX11, LHX1, MSX1, NRN1, NPPC, EGR1, DMRTA2, ZIC2, OTX2, NFIA, RELN, LHX9, CHD6, ZIC1, MEIS2, MECOM, EBF1,
POU4F1, EFNA5, SOX9, FOXA1, LPAR1, SP8, POU3F1, SLC6A2, PROX1, IRX3, NEUROD2, NHLH2, FZD9, SHOX2, NCOA3, DLX1, RFX4, NR2E1, GAD1, ATF3, BDNF, MRTFA, AURKB, NTRK2, TFAP2C,
ISL1, NFIB, ONECUT1, EPHA4, HES5, SLIT2, LHX5, KIF26B, LMX1B, ID3, CELSR1, UNCX, BCL11B, OLIG2, NEUROG1, MEIS1, OSER1, FOXG1, HEY1, CCND2, SOX4, EBF2, EGR3, DLL1, CYP26A1,
FOXB1, TBR1, TFAP2A, WNT7B, CADPS2, FOXC1, MSX2, LEF1, GRIK3, EMX1, SFRP1, ESRRG, BARHL2, RGMA, DACH1, CDKN1A, ELAVL2, EFNB2, MYCN, COL2A1, EPHA3, NELL2, TBX15, PLPPR3, TINAGL1,
FOXD1, THBS1, PRDM1, LHX4, FGFR3, ZFHX3, FOXF2, NGFR, ST8SIA2, SALL1, CRABP1, NR5A2, ALX4, FZD1, NRP1, SIX1, SLC1A2, ALDH1A2, COL19A1, GLI2, DUSP4, IRX5, OTX1, ID2, EFNA2,
FOXD3, BMP7, ZIC4, GATD3, ZEB2, HOOK2, SOX6, NOG, TBX3, OLIG3, GAP43, RUNX1T1, LGALSL, GAD2, MN1, GADD45G, ZIC5, PDGFRA, BMP2, SATB2, CCN1, CRMP1, ROBO1, PLXNA2, ZFHX4,
PAX5, ROBO3, ZIC3, LHFPL3, FOXP2, BACH2, CBLN1, SLIT3, CASZ1, EPHA5, NAV2, IGFBP3, TBX2, SEMA6A, PAX2, SLCO5A1, TOX, PCDHA@, FOSL2, TFAP2B, VIM, MYB, SPOCK1, LOXL2, ADAM12,
PLXNC1, FST, SCRT1, SIM2, TLX3, BARX1, SOX21, NR4A3, JUN, VGF, NXPH4, COL1A1, HLX, PAX7, WNT5A, PRPH, ID1, PLAGL1, RHBDL3, GATA6, LRP2, MNX1, NPTX2, DDX11, CDH11,
MEF2C, IRX1, CYP1B1, GATA3, JAG1, CYP26B1, DLX5, LGALS12, NEFM, CDK5R2, EPHA7, PHOX2B, ANK1, CDH4, EPHB1, AFF3, CDH19, FLT1, DLEC1, LMX1A, IGFBP5, NHLH1, PRDM8, EMX2, PKMYT1,
SOX5, TAC1, MAF, SALL3, LRIG1, CDKN1C, ERBB4, RPRM, SFRP2, PXDN, SP5, DPYSL5, NTN1, TWIST1, RUNX1, NR5A1, NEUROD6, LMO1, NPTX1, BTG2, CUX2, CXCL10, FOXA2, GRM8, CXCL12,
MLF2, IGF2BP1, SIX2, TCF7L2, CACNA1E, PTN, HAND2, DUSP6, DLK1, OLIG1, WNT10A, LHX6, WNT11, ECEL1, HES6, EYA2, GRIA2, PRDM16, ZBTB16
